hypergonadotropic hypogonadism
Homo sapiens, Harmonizome dataset HPO Gene-Disease Associations

An ovarian disease where ovaries do not produce estrogen despite high levels of circulating gonadotropins in women under 40. (Human Disease Ontology, DOID_5426)

Link: http://compbio.charite.de/hpoweb/showterm?id=HP:0000815
Set type: phenotype
Association: gene-phenotype associations by mapping disease genes to disease phenotypes
Measurement: association by data aggregation

Genes (23):
ALMS1, BMP15, BMPR1B, CLPP, COQ2, CTDP1, CYP19A1, DCAF17, FANCA, FANCC, FANCD2, FANCE, GALT, LEPR, LHCGR, LMNA, PMM2, POLG, RIN2, SCP2, SIL1, SLC29A3, TWNK
